Organism: Homo sapiens
Source: ChEA3 tissue library, breast
Content: genes co-expressed with the factor in samples of this tissue

Co-expressed genes (300):
HELZ, ATAD2B, RALGAPA1, MED13, BIRC6, CEP350, CHD6, ZBED6, SP1, DMXL1, ALMS1, AP1G1, HAPSTR1, PHC3, SPICE1, LRBA, MON2, ZMYM2, ATXN7, HECTD1, SCAF8, GRHL2, ATG2B, DMXL2, DICER1,
MYO5C, GAPVD1, TRPM7, BRWD1, SPOPL, NSD1, ZNF148, SCAF11, ERCC6L2, STX17, HIPK1, CAND1, HERC1, MGA, USF3, PPP6R3, RBM12B, ZNF254, ZBTB37, ASH1L, ELK4, TET2, SLC38A1, PATJ, TOGARAM1,
LRRC37A16P, NCOA3, APPBP2, CHD8, VPS13B, ZNF12, TMED8, DDX6, KDM5B, MCM9, CBX5, ZNF680, PTBP3, ZMYND11, TOP2B, MAP3K2, INTS2, RBAK, USP34, BRIP1, UBE4A, SP3, ZBTB41, ALG10, ZNF33A,
ZFP62, AKAP11, TLK2, PSMD10P1, UBR3, UBR5, STYX, KMT2C, ZNF510, CCNT1, CCDC117, ZNF518A, ATR, GAN, EMP2, ZNF736, NRIP1, UBN2, CPSF6, PDS5B, RPS6KB1, PPM1A, ZC3H11A, ZNF845, ZNF217,
ZNF460, RANBP2, RP11-255H23.2, TRIM37, SLC9A2, USP37, DCP2, INO80D, BPTF, SBNO1, STRBP, SMG1P4, SIX4, ZNF252P, PPM1L, SETX, ARPP19, ARFGEF3, STAG1, BRCA2, WDR20, ZNF525, EXOC6, GFRA1, ZBTB26,
BCLAF1, MAP4K3, BAGE2, EIF4B, TBC1D5, WDFY3, NBN, ZNF91, ZDHHC20, RABGAP1, SMG1, ZNF138, PARD6B, SLC2A3P4, LRRC58, USP32, GABPB1, SENP1, BLTP1, ZNF816, PTPN4, STAM2, ZNF572, FNIP1, SPPL2A,
INPP4B, PPM1H, AC092881.1, ZNF24, RO60, ZNF484, HEATR6, PRR14L, H3C6, CPNE3, RNF169, PHLPP2, NBEA, CCDC170, SMG1P3, CSDE1, REST, LATS1, ZNF732, SYTL2, CMTR2, TUBD1, SYNJ2BP, ERI2, ATMIN,
TBC1D30, RP5-1049G16.4, CEP192, HEATR5B, SMIM14, ZNF451, TSPYL1, KMT5B, SENP6, WAPL, USP3, NCOA2, RANBP17, CREB1, PPM1D, DIP2B, CLTC, ZBTB1, ZBTB6, SETDB1, RIF1, MAP3K1, MIER3, FANCM, ZNF260,
TRIQK, TAOK1, BTBD7, CCSER1, FAM106DP, CDYL2, SETD2, DPP8, USP15, ZNF718, CIPC, ZFYVE16, ANKRD18EP, DENND4C, ATP9A, XRN1, KLHL11, PDS5A, SIN3A, DNAJC13, PGGT1B, ZNF33B, GDAP2, VEZF1, ZNF778,
DOP1A, TBK1, TRPS1, NF1, NOTCH2NLA, MED13L, ZNF43, NRAS, NEBL, DCUN1D1, MRTFB, PLEKHF2, DHX40, ZNF107, TYW2, SIKE1, GPHRB, ARHGAP35, RC3H2, EPB41L5, IDE, GLCCI1, LMBR1, B3GALNT1, PDIK1L,
ZBTB11, LARGE1, RP11-3K24.3, SNX13, EPS15, ZNF84, MTMR4, NUCKS1, RAB22A, SNX27, ZNF398, ZNF641, MTRNR2L12, ZNF564, ADNP2, AFTPH, VPS13D, GTF2I, AP4E1, RP11-15E18.5, ZFP90, NIPBL, THADA, PDXDC2P, MAGI3,
ZNF627, KIAA0232, KLHL28, DGKH, OCLN, ZNF730, ARFGEF1, MATR3, SAMD15, HACD3, MYEF2, FRYL, PSMD6, TSGA10, TRIP11, ADAT1, XPO4, PKP4, CLOCK, MIB1, ACAP2, VCPIP1, LNX2, PDSS1P1, NBPF1

Transcription factor: ARID2 (AT-rich interaction domain 2)
